Organism: Homo sapiens
Source: Enrichr library Jensen COMPARTMENTS
Set type: proteins located in a subcellular compartment
Resource: http://compartments.jensenlab.org/

Genes (9):
ADD1, BRCA2, CASS4, EXO1, GLS, PALB2, RAD51, RAD52, TENT4A

Gene list: RecFOR complex
